Organism: Candidozyma auris
Source: Gene Ontology annotations
Aspect: biological process
Evidence codes: IEA electronic annotation

Genes annotated directly (1):
- B9J08_000748: acts upstream of or within, IEA

Further genes annotated to more specific terms (6):
- B9J08_000288
- B9J08_000473
- B9J08_000510
- B9J08_000822
- B9J08_004624
- RHO1 (Rho family GTPase RHO1)

GO term: regulation of cell wall organization or biogenesis
Any process that modulates the frequency, rate or extent of cell wall organization or biogenesis.
Identifier: GO:1903338
Synonyms: regulation of cell wall organisation or biogenesis; regulation of cell wall organization or biogenesis at cellular level; regulation of cellular cell wall organisation or biogenesis; regulation of cellular cell wall organization or biogenesis
Parent terms: is a regulation of cellular process
Regulates: regulates cell wall organization or biogenesis
Child terms with annotated genes: regulation of fungal-type cell wall biogenesis (4); regulation of fungal-type cell wall organization (1); regulation of cell wall (1->3)-beta-D-glucan biosynthetic process (4)
